virus receptor activity
Canis lupus familiaris, Gene Ontology annotations

Combining with a virus component and mediating entry of the virus into the cell.

Identifier: GO:0001618
Synonyms: viral receptor activity
Parent terms: is a exogenous protein binding
Aspect: molecular function
Evidence codes: IBA biological aspect of ancestor; IEA electronic annotation

Genes annotated directly (4):
- CLDN1 (claudin 1): enables, IBA; IEA
- CLDN6 (claudin 6): enables, IBA; IEA
- CLDN9 (claudin 9): enables, IBA; IEA
- PVR (PVR cell adhesion molecule): enables, IBA

Genes annotated directly: enables, IEA (18):
DAG1 MYH9 LRP1 HAVCR1 SLC7A1 SLAMF1 LOC111093726 PLSCR1 XPR1 ILF3 ACE2 NECTIN1 CLEC5A LRP4 VLDLR CLEC4G SIVA1 CD4
